# Nucleotide excision repair

Organism: Homo sapiens
Source: Harmonizome dataset WikiPathways Pathways 2024
Set type: pathway
Association: protein-pathway associations from curated pathways
Measurement: association by literature curation

disease cluster belonging to disease group other (Genetic Association Database)

Genes (44):
CCNH CDK7 CETN2 CUL4A CUL4B DDB1 DDB2 ERCC1 ERCC2 ERCC3 ERCC4 ERCC5 ERCC6 ERCC8 GTF2H1 GTF2H2 GTF2H2C GTF2H3 GTF2H4 GTF2H5 LIG1 MNAT1 PCNA POLD1 POLD2
POLD3 POLD4 POLE POLE2 POLE3 POLE4 RAD23A RAD23B RBX1 RFC1 RFC2 RFC3 RFC4 RFC5 RPA1 RPA2 RPA3 XPA XPC

Link: https://www.wikipathways.org/pathways/WP4753.html
